Organism: Mus musculus
Source: Gene Ontology annotations
Aspect: biological process
Evidence codes: IEA electronic annotation; IMP mutant phenotype; ISO sequence orthology

Genes annotated directly (2):
- Myd88 (myeloid differentiation primary response gene 88): involved in, IEA; ISO
- Tlr5: acts upstream of or within, ISO | involved in, ISO

Shown not to apply (1):
- Tirap (toll-interleukin 1 receptor (TIR) domain-containing adaptor protein): involved in, IMP PMID:12447442

GO term: toll-like receptor 5 signaling pathway
The series of molecular signals initiated by a ligand binding to toll-like receptor 5.
Identifier: GO:0034146
Synonyms: TLR5 signaling pathway; toll-like receptor 5 signalling pathway
Parent terms: is a cell surface toll-like receptor signaling pathway
